protein tyrosine phosphatase activity
Homo sapiens, Gene Ontology annotations

Catalysis of the reaction: protein tyrosine phosphate + H2O = protein tyrosine + phosphate.

Identifier: GO:0004725
Parent terms: is a phosphoprotein phosphatase activity
Child terms with annotated genes: non-membrane spanning protein tyrosine phosphatase activity (12); transmembrane receptor protein tyrosine phosphatase activity (17); MAP kinase tyrosine phosphatase activity (6)
Aspect: molecular function
Evidence codes: EXP inferred from experiment; IBA biological aspect of ancestor; IDA direct assay; IEA electronic annotation; IMP mutant phenotype; ISS sequence or structural similarity; NAS non-traceable author statement; TAS traceable author statement

Genes annotated directly (72):
- PTPN23 (protein tyrosine phosphatase non-receptor type 23): enables, IMP PMID:21724833; IEA
- DUSP11 (dual specificity phosphatase 11): enables, IDA PMID:9685386; TAS PMID:9685386
- CDC25C (cell division cycle 25C): enables, NAS PMID:11078813; IEA; IBA
- TPTE (transmembrane phosphatase with tensin homology): enables, TAS PMID:10598804; IEA
- MTMR7 (myotubularin related protein 7): enables, TAS PMID:9736772
- PTPN18 (protein tyrosine phosphatase non-receptor type 18): enables, EXP PMID:25081058; IEA; IBA
- EYA3 (EYA transcriptional coactivator and phosphatase 3): enables, IDA PMID:19234442; IDA PMID:19351884; TAS; IEA; 1 more
- PTPN3 (protein tyrosine phosphatase non-receptor type 3): enables, IDA PMID:10364224; TAS PMID:1648725; IDA PMID:19167335; TAS; 2 more
- DUSP22 (dual specificity phosphatase 22): enables, IDA (occurs in T cell; has input LCK) PMID:24714587; IEA; IBA
- EPM2A (EPM2A glucan phosphatase, laforin): enables, IDA PMID:11001928; EXP PMID:11220751; IMP PMID:11739371; IDA PMID:12915448; 1 more
- PTPRK (protein tyrosine phosphatase receptor type K): enables, IDA PMID:16263724; IDA (has input EGFR) PMID:16849327; IDA (has input CTNNB1) PMID:8663237; IEA; 1 more
- CDKN3 (cyclin dependent kinase inhibitor 3): enables, EXP PMID:8127873; IDA PMID:8242750; IEA; IBA
- PTK2 (protein tyrosine kinase 2): enables, IMP PMID:9360983
- DUSP12 (dual specificity phosphatase 12): enables, TAS PMID:10446167; IEA; ISS
- PTPRO (protein tyrosine phosphatase receptor type O): enables, TAS PMID:10498613; IDA PMID:19167335; IMP PMID:19233845; IEA; 1 more
- DUSP13B (dual specificity phosphatase 13B): enables, IEA; ISS
- MTMR6 (myotubularin related protein 6): enables, NAS PMID:9736772
- PGP (phosphoglycolate phosphatase): enables, IEA; ISS
- ACP1 (acid phosphatase 1): enables, IDA PMID:9705307; IEA; IBA
- CDC25A (cell division cycle 25A): enables, EXP PMID:12676925; EXP PMID:14559997; IDA (part of G2/M transition of mitotic cell cycle; has input CDK1; directly positively regulates cyclin-dependent protein serine/threonine kinase activity) PMID:20360007; IDA (part of positive regulation of G2/M transition of mitotic cell cycle; has input CDK1; directly positively regulates cyclin-dependent protein serine/threonine kinase activity) PMID:20360007; 2 more
- DUSP2 (dual specificity phosphatase 2): enables, TAS PMID:7681221; EXP PMID:8107850; IEA
- PTPN9 (protein tyrosine phosphatase non-receptor type 9): enables, IDA PMID:19167335; IDA PMID:27655914; IEA; IBA
- PTP4A3 (protein tyrosine phosphatase 4A3): enables, TAS PMID:9514946; IEA; IBA
- DUSP3 (dual specificity phosphatase 3): enables, EXP PMID:10224087; IDA PMID:11863439; IMP (has input PTK2; has input EGFR; has input PXN) PMID:28759036; TAS; 1 more
- PPP2CA (protein phosphatase 2 catalytic subunit alpha): enables, IDA (has input MAPT) PMID:15525651
- DUSP21 (dual specificity phosphatase 21): enables, IDA PMID:12408986; IEA; IBA
- CDC14B (cell division cycle 14B): enables, IDA PMID:9367992; IEA
- DUSP6 (dual specificity phosphatase 6): enables, EXP PMID:8670865; TAS; IEA
- TNS2 (tensin 2): enables, IDA PMID:23401856; EXP PMID:28955049; EXP PMID:30092354; IEA; 1 more
- DUSP19 (dual specificity phosphatase 19): enables, EXP PMID:12479873; IEA
- PTPRZ1 (protein tyrosine phosphatase receptor type Z1): enables, IDA PMID:10706604; TAS; IEA; ISS; 1 more
- MTMR3 (myotubularin related protein 3): enables, IDA PMID:10733931
- DUSP5 (dual specificity phosphatase 5): enables, TAS PMID:7961985; IEA
- PTPRU (protein tyrosine phosphatase receptor type U): enables, IDA PMID:12501215; IMP (has input CTNNB1) PMID:16574648; IEA; IBA
- PTPRM (protein tyrosine phosphatase receptor type M): enables, EXP PMID:10753936; IDA (has input PIP5K1C) PMID:17965016; IDA (has input SRC) PMID:18566238; EXP PMID:21998202; 3 more
- ACP4 (acid phosphatase 4): enables, IDA PMID:15219672; IEA; IBA
- PTPRT (protein tyrosine phosphatase receptor type T): enables, IMP (has input CDH1; has input CTNND1) PMID:16973135; IMP (has input STAT3) PMID:17360477; IMP (has input STAT3; part of negative regulation of receptor signaling pathway via STAT) PMID:17360477; IEA; 1 more
- PTPN13 (protein tyrosine phosphatase non-receptor type 13): enables, IDA PMID:14516276; IDA PMID:15611135; IDA PMID:19307596; IMP PMID:23604317; 2 more
- PTPN14 (protein tyrosine phosphatase non-receptor type 14): enables, IMP PMID:22525271; TAS PMID:7733990; IEA; IBA
- EYA1 (EYA transcriptional coactivator and phosphatase 1): enables, EXP PMID:19234442; IEA; IBA
- PALD1 (phosphatase domain containing paladin 1): enables, IBA
- PTPRR (protein tyrosine phosphatase receptor type R): enables, TAS PMID:7836467; IEA; IBA
- PTPRF (protein tyrosine phosphatase receptor type F): enables, IDA PMID:10338209; IMP PMID:23358419; IEA; IBA
- EYA2 (EYA transcriptional coactivator and phosphatase 2): enables, EXP PMID:19351884; IEA; IBA
- PTPRS (protein tyrosine phosphatase receptor type S): enables, EXP PMID:8524829; IEA; ISS; IBA
- PTPN11 (protein tyrosine phosphatase non-receptor type 11): enables, IMP PMID:10206955; IDA PMID:15133037; IMP PMID:17562706; EXP PMID:22759635; 6 more
- PTPN5 (protein tyrosine phosphatase non-receptor type 5): enables, TAS PMID:7490079; IEA; IBA
- ACP3 (acid phosphatase 3): enables, EXP PMID:20498373; IEA
- PTPRJ (protein tyrosine phosphatase receptor type J): enables, IDA PMID:10821867; IMP PMID:12475979; IDA PMID:12913111; IDA PMID:18348712; 7 more
- PTPN6 (protein tyrosine phosphatase non-receptor type 6): enables, IMP PMID:10206955; IMP PMID:17562706; IMP (has input NTRK1) PMID:19749791; IDA (directly negatively regulates non-membrane spanning protein tyrosine kinase activity) PMID:29925997; 5 more
- PTPN12 (protein tyrosine phosphatase non-receptor type 12): enables, EXP PMID:21376233; EXP PMID:27134172; EXP PMID:8454633; IEA; 1 more
- PTPRG (protein tyrosine phosphatase receptor type G): enables, IDA PMID:19167335; IEA; IBA
- PTPN2 (protein tyrosine phosphatase non-receptor type 2): enables, IMP PMID:11909529; EXP PMID:12138178; IDA (has input STAT1) PMID:12138178; IDA PMID:12612081; 5 more
- PTPN21 (protein tyrosine phosphatase non-receptor type 21): enables, TAS PMID:7519780; IEA; IBA
- DUSP15 (dual specificity phosphatase 15): enables, IDA PMID:22792334; IEA; IBA
- DUSP7 (dual specificity phosphatase 7): enables, EXP PMID:9788880; TAS; IEA
- DUSP4 (dual specificity phosphatase 4): enables, IDA PMID:7535768; TAS; IEA
- EYA4 (EYA transcriptional coactivator and phosphatase 4): enables, IEA; ISS; IBA
- PTEN (phosphatase and tensin homolog): enables, EXP PMID:9187108; IDA PMID:9256433; IEA; IBA
- PTPN22 (protein tyrosine phosphatase non-receptor type 22): enables, IDA PMID:10068674; IDA PMID:16461343; IDA PMID:18056643; IDA (part of positive regulation of NLRP3 inflammasome complex assembly; has input NLRP3) PMID:27043286; 3 more
- DUSP29 (dual specificity phosphatase 29): enables, EXP PMID:17498703; IEA
- CDC25B (cell division cycle 25B): enables, TAS PMID:1836978; TAS PMID:9188863; IEA; IBA
- DUSP10 (dual specificity phosphatase 10): enables, EXP PMID:16806267; IEA
- PTPRA (protein tyrosine phosphatase receptor type A): enables, TAS PMID:10748206; IEA; ISS; IBA
- PTPN1 (protein tyrosine phosphatase non-receptor type 1): enables, IDA PMID:18074158; IDA (has input INSR) PMID:21707536; IDA PMID:22169477; TAS; 1 more
- DUSP18 (dual specificity phosphatase 18): enables, IDA PMID:12408986; EXP PMID:12591617; IEA; IBA
- DUSP1 (dual specificity phosphatase 1): enables, IDA PMID:1406996; IEA
- TIMM50 (translocase of inner mitochondrial membrane 50): enables, IDA PMID:15044455
- PTPN7 (protein tyrosine phosphatase non-receptor type 7): enables, TAS PMID:1530918; IEA; IBA
- PTP4A1 (protein tyrosine phosphatase 4A1): enables, NAS PMID:10569806; EXP PMID:9018080; IEA; IBA
- PTP4A2 (protein tyrosine phosphatase 4A2): enables, TAS PMID:9514946; IEA; IBA
- PTPRC (protein tyrosine phosphatase receptor type C): enables, TAS (occurs in membrane) PMID:15095367; IDA PMID:2853967; TAS; IEA; 2 more

Genes annotated directly: enables, IEA (20):
PTPRB PTPRQ DUSP13A SSH1 DUSP14 SSU72 SSH3 MDP1 DUSP9 PTPDC1 DUSP23 CDC14A DUSP16 DUSP28 CDC14C DUSP8 PTPRN2 PTPMT1 DUSP26 SSH2

Genes annotated directly: enables, IEA; IBA (5):
PTPRH, PTPRE, PTPRD, PTPN4, UBASH3B

Shown not to apply (2):
- HACD2 (3-hydroxyacyl-CoA dehydratase 2): enables, IMP PMID:15024066
- PTPN20 (protein tyrosine phosphatase non-receptor type 20): enables, IBA
